Organism: Homo sapiens
Source: ChEA3 tissue library, lymphatic
Content: genes co-expressed with the factor in samples of this tissue

Co-expressed genes (300):
CTC-830E23.1, RP11-1081M5.3, FOLH1, NCAM2, RP11-810K23.10, HOXB13, RPS26P5, KLHL1, AKAP8P1, RP11-810K23.9, MME, OR11J2P, PPFIA2, RANBP3L, STEAP2, PRKD1, EPHA6, EFL1P2, TTC6, PRAC1, RP11-512G4.1, STXBP5L, OR11J5P, SLC30A4, FBXL17,
HTR2C, RP11-500K19.2, LUZP2, VDAC2P1, EEF1B2P8, ZBBX, ZNF519P3, BCAP31P1, GRK1, GULP1, NF1P1, CARS1P2, OPRK1, MAGEA2, ARHGEF26, SLITRK3, RP11-744O11.2, MANEA, GAGE12J, TMEFF2, CSMD1, RP11-12N13.2, DDC, UGT2B17, SDHDP1,
CPNE3, NETO1, AC142525.1, AIDA, FOXA1, DSEL, PPP3CA, NF1P9, NIPSNAP3A, CNTNAP4, SI, OR51A9P, RP11-1J11.1, RP11-419C19.3, MTCO3P38, RP11-498E11.2, RP5-1046G13.2, HNRNPA1P73, RP11-478B11.2, NF1P2, GAGE1, TMEM144, AC133551.1, ADGRG6, GTF2H2,
TP53TG3F, RP11-521A24.1, RP11-678L1.1, RP11-429A20.2, PEG3, SVIP, OCLN, GPRIN2, RP11-476J6.1, OR1AA1P, OR13K1P, THAP12P4, RBMY2YP, LDHAL6EP, PTGFR, LRRC31, BSNDP2, VCY, VCY1B, HOXC13, RLN1, MAGEA3, IL1RAPL1, NBEAP1, GAGE12F,
GAGE12G, ANK3, LRBA, MTND4P17, NAALADL2, USP54, STEAP1, SLC4A4, SNX18P12, RAB6C, RP11-20I6.1, C10orf62, EDN2, RP11-137L10.5, PATE3, MARK2P15, RP3-431C21.1, RP11-846F4.10, BARD1, MAGEA6, RNF224, RP11-497H16.8, GARIN6, RBBP8NL, SACK1A,
IGHV1OR15-6, OR7E96P, PAGE1, AP1M2, RP11-241F15.3, KDM6A, OR8D1, RP11-928F19.3, MAGEA12, RP11-419C19.1, CSAG4, NLGN1, MMP16, CSAG1, MTND3P7, PRAC2, GPR158, RP11-393K19.1, CFAP276, PCDHB5, RLN2, RP11-241F15.1, CLUL1, ZNF519P2, RP11-32B5.2,
CTC-461H2.2, RP11-629O19.1, DSC2, RP11-747E23.1, HMGN1P12, RP11-548K12.3, BDP1, AC009237.2, OR52E7P, ADGRV1, RBMY2WP, CTC-535M15.1, TNFRSF19, OR7E91P, GTF2IP3, ACP3, SH3RF1, DEUP1, AC140725.8, CYP2C58P, RP11-566K19.11, OR13H1, RP11-341B24.3, SELENBP1, DEFB126,
RP11-439M15.1, USP24P1, PRUNE2, OR8D2, ITPRID2, PKP3, PHF2P2, RP11-241F15.10, RP11-529P9.1, EPB41L4B, GRB10, VTA1P2, RP11-1267H10.3, RP11-566K19.8, STX19, RP11-299A16.1, DNASE2B, RP11-268G12.2, SYT4, WDR72, IL38, TP53TG3B, DBT, OR13C5, ST13P2,
AC124312.1, PLGRKT, RP4-718P11.1, GAGE13, USP43, DNAAF11P1, FOLH1B, MAOA, SSX2IP, AC003989.3, GTF2H2B, CFAP69, OR8B6P, RP11-288G3.4, RP11-10G15.4, OR52Q1P, TBX3, TMEM125, ZNF648, ATP5MC1P3, C6orf118, PNMA6B, RP11-1267H10.4, PDE10A, CDRT15P10,
CSPG5, OR2H1, OR8B4, CDK19, MB, CH17-38B12.4, OR8B1P, CARTPT, RP11-713P14.1, NUDT12, SNX18P10, CLCN3, OFD1P5Y, RP11-815I9.5, RP1-27C22.1, OR52E4, SNX18P23, RP11-72M10.4, RPL18P13, OR8X1P, RP11-554D14.3, KCNN2, CFAP52, RP11-745H7.1, FAAH,
CLDN7, PRKACB, PSMC1P13, CNTN5, OR8B2, SNX18P2, RP11-28O3.1, MAGEC2, RDH11, SYCE3, RIT2, COX7B2, ABHD10, RP11-400G3.3, RP11-285M22.2, AMELX, TMEM52, GRHL2, USP9Y, RP11-1236K1.8, ZNF29P, OR8B12, TRAM1L1, ERI2, PODXL2,
OR8F1P, RP11-89C3.2, TMC4, MYT1, CYP2C19, RP11-1267H10.1, RP5-981L23.2, CTBP2P1, RP3-405J10.5, BNIP3P39, RP11-40A7.2, POTEI, ZNF728, MIA3, ZNF840P, LENEP, RP11-12D24.6, CDC42EP3P1, PLA2G4F, RP11-173M1.5, PLEKHB1, ISX, AC068831.17, RP11-195E2.1, AC006116.14

Transcription factor: AR (androgen receptor)
